# positive regulation of transcription elongation by RNA polymerase II

Organism: Schizosaccharomyces pombe
Source: Gene Ontology annotations
Aspect: biological process
Evidence codes: EXP inferred from experiment; IBA biological aspect of ancestor; IC inferred by curator; IEA electronic annotation; IMP mutant phenotype; NAS non-traceable author statement

Any process that activates or increases the frequency, rate or extent of transcription elongation, the extension of an RNA molecule after transcription initiation and promoter clearance by the addition of ribonucleotides, catalyzed by RNA polymerase II.

Genes annotated directly (13):
- not3 (CCR4-Not complex subunit Not3/5): involved in, NAS PMID:27851962
- not1 (CCR4-Not complex subunit Not1): involved in, NAS PMID:27851962
- cdk9 (P-TEFb-associated cyclin-dependent protein kinase Cdk9): involved in, EXP PMID:19328067; IMP PMID:20605454; IMP PMID:29899453
- tfg1 (transcription factor TFIIF complex alpha subunit Tfg1): involved in, IEA
- cdc73 (Cdc73 family RNA polymerase II accessory factor): involved in, IBA
- ccr4 (CCR4-Not complex subunit Ccr4): involved in, NAS PMID:27851962
- mot2 (CCR4-Not complex subunit Mot2): involved in, NAS PMID:27851962
- caf1 (CCR4-NOT core DEDD family RNase subunit Caf1): involved in, NAS PMID:27851962
- not2 (CCR4-Not complex subunit Not2): involved in, NAS PMID:27851962
- mcs6 (transcription factor TFIIH associated cyclin-dependent protein kinase Mcs6): involved in, EXP PMID:19328067; IEA
- lsk1 (P-TEFb-associated cyclin-dependent protein kinase Lsk1): involved in, IBA
- lsg1 (Lsk1 complex gamma subunit lsg1): involved in, IC
- rcd1 (CCR4-NOT complex subunit Rcd1): involved in, NAS PMID:27851962

Complexes and other annotated entities (1):
- CCR4-NOT mRNA deadenylase complex: involved in, NAS PMID:27851962

Identifier: GO:0032968
Synonyms: positive regulation of RNA elongation from RNA polymerase II promoter; positive regulation of transcription elongation from RNA polymerase II promoter
Parent terms: is a positive regulation of DNA-templated transcription, elongation; is a regulation of transcription elongation by RNA polymerase II; is a positive regulation of transcription by RNA polymerase II
Regulates: positively regulates transcription elongation by RNA polymerase II
